ventricle myocardium hypoplasia
Mus musculus (genes given as human orthologs), Harmonizome dataset MPO Gene-Phenotype Associations

underdevelopment or reduced size, usually due to a reduced number of cells, of the ventricular part of the heart myocardium (Mammalian Phenotype Ontology, MP_0010502)

Link: http://www.informatics.jax.org/searches/Phat.cgi?id=MP:0010502
Set type: phenotype
Association: gene-phenotype associations from phenotyping studies of knockout mice
Measurement: association by various assays depending on phenotype

Genes (61):
- ANKRD17 (ankyrin repeat domain 17)
- ATE1 (arginyltransferase 1)
- ATP2A2 (ATPase sarcoplasmic/endoplasmic reticulum Ca2+ transporting 2)
- BMP10 (bone morphogenetic protein 10)
- CALR (calreticulin)
- CSNK2A1 (casein kinase 2 alpha 1)
- DLL4 (delta like canonical Notch ligand 4)
- EP300 (EP300 lysine acetyltransferase)
- FADD (Fas associated via death domain)
- FBLN1 (fibulin 1)
- FENDRR (FOXF1 adjacent non-coding developmental regulatory RNA)
- FGF16 (fibroblast growth factor 16)
- FLRT2 (fibronectin leucine rich transmembrane protein 2)
- FOXH1 (forkhead box H1)
- FOXP1 (forkhead box P1)
- GATA4 (GATA binding protein 4)
- GRK2 (G protein-coupled receptor kinase 2)
- GYS1 (glycogen synthase 1)
- ITGAV (integrin subunit alpha V)
- JARID2 (jumonji and AT-rich interaction domain containing 2)
- JUP (junction plakoglobin)
- LATS2 (large tumor suppressor kinase 2)
- MAP3K3 (mitogen-activated protein kinase kinase kinase 3)
- MAPK11 (mitogen-activated protein kinase 11)
- MAPK7 (mitogen-activated protein kinase 7)
- MECOM (MDS1 and EVI1 complex locus)
- MED1 (mediator complex subunit 1)
- MED24 (mediator complex subunit 24)
- MEF2C (myocyte enhancer factor 2C)
- MEGF8 (multiple EGF like domains 8)
- MEN1 (menin 1)
- MOSPD3 (motile sperm domain containing 3)
- MYCN (MYCN proto-oncogene, bHLH transcription factor)
- MYL7 (myosin light chain 7)
- NCOA6 (nuclear receptor coactivator 6)
- NODAL (nodal growth differentiation factor)
- NOTCH1 (notch receptor 1)
- NPRL3 (NPR3 like, GATOR1 complex subunit)
- NRG1 (neuregulin 1)
- PDLIM3 (PDZ and LIM domain 3)
- PKP2 (plakophilin 2)
- PPARG (peroxisome proliferator activated receptor gamma)
- RBP4 (retinol binding protein 4)
- RBPJ (recombination signal binding protein for immunoglobulin kappa J region)
- RXRA (retinoid X receptor alpha)
- SHC1 (SHC adaptor protein 1)
- SLC8A1 (solute carrier family 8 member A1)
- SMYD1 (SET and MYND domain containing 1)
- TEAD1 (TEA domain transcription factor 1)
- TGFB2 (transforming growth factor beta 2)
- TGFBR3 (transforming growth factor beta receptor 3)
- TTN (titin)
- TXNRD2 (thioredoxin reductase 2)
- UBP1 (upstream binding protein 1)
- VEGFA (vascular endothelial growth factor A)
- WASF2 (WASP family member 2)
- WNK1 (WNK lysine deficient protein kinase 1)
- XIRP2 (xin actin binding repeat containing 2)
- YWHAE (tyrosine 3-monooxygenase/tryptophan 5-monooxygenase activation protein epsilon)
- ZFP36L1 (ZFP36 like 1 zinc finger CCCH-type)
- ZFPM2 (zinc finger protein, FOG family member 2)
